Organism: Dictyostelium discoideum
Source: Gene Ontology annotations
Aspect: molecular function
Evidence codes: ISS sequence or structural similarity

Genes annotated directly (1):
- ddx52 (DEAD/DEAH box helicase): enables, ISS

Further genes annotated to more specific terms (45):
- ascc3l (DEAD/DEAH box helicase)
- DDB_G0269986 (hypothetical protein)
- DDB_G0275633 (DEAD/DEAH box helicase)
- DDB_G0277211 (DEAD/DEAH box helicase)
- DDB_G0278249 (hypothetical protein)
- DDB_G0278937 (hypothetical protein)
- DDB_G0281925 (DEAD/DEAH box helicase)
- DDB_G0292010 (hypothetical protein)
- DDB_G0292108 (hypothetical protein)
- DDB_G0292914 (DEAD-box RNA helicase)
- DDB_G0293064 (hypothetical protein)
- ddx1 (DEAD/DEAH box helicase)
- ddx10 (DEAD/DEAH box helicase)
- ddx17 (DEAD/DEAH box helicase)
- ddx18 (DEAD/DEAH box helicase)
- ddx20 (DEAD/DEAH box helicase)
- ddx24 (DEAD/DEAH box helicase)
- ddx27 (DEAD/DEAH box helicase)
- ddx3 (DEAD/DEAH box helicase)
- ddx31 (DEAD/DEAH box helicase)
- ddx41 (DEAD box protein abstrakt)
- ddx42 (DEAD/DEAH box helicase)
- ddx47 (DEAD/DEAH box helicase)
- ddx49 (DEAD/DEAH box helicase)
- ddx5 (DEAD/DEAH box helicase)
- ddx51 (DEAD/DEAH box helicase)
- ddx55 (DEAD/DEAH box helicase)
- ddx56 (DEAD/DEAH box helicase)
- ddx6 (DEAD/DEAH box helicase)
- dhx15 (DEAD/DEAH box helicase)
- dhx16 (DEAD/DEAH box helicase)
- dhx33 (DEAD/DEAH box helicase)
- dhx35 (DEAD/DEAH box helicase)
- dhx37 (DEAD/DEAH box helicase)
- dhx8 (DEAD/DEAH box helicase)
- dhx9
- helA (hypothetical protein)
- helB1 (DEAD/DEAH box helicase)
- helB2 (DEAD/DEAH box helicase)
- helC (DEAD-box RNA helicase)
- helD (DEAD/DEAH box helicase)
- ifdA (DEAD/DEAH box helicase domain-containing protein)
- tifA (DEAD/DEAH box helicase domain-containing protein)
- uap56
- upf1 (regulator of nonsense transcripts 1)

GO term: ATP-dependent activity, acting on RNA
Catalysis of the reaction: ATP + H2O = ADP + phosphate; this reaction requires the presence of RNA, and it drives another reaction.
Identifier: GO:0008186
Synonyms: ATPase activity, acting on RNA; ATPase, acting on RNA; RNA-dependent adenosinetriphosphatase activity; RNA-dependent ATPase activity
Parent terms: is a ATP-dependent activity
Child terms with annotated genes: RNA helicase activity (46); DNA/RNA helicase activity (1)
